Organism: Aspergillus nidulans FGSC A4
Source: Gene Ontology annotations
Aspect: molecular function
Evidence codes: IEA electronic annotation

Genes annotated directly: enables, IEA (6):
- ANIA_07662 (protein freA)
- ANIA_04906 (ferric reductase family protein)
- ANIA_00773 (ferric reductase family protein)
- ANIA_09023 (ferric reductase family protein)
- ANIA_10893 (uncharacterized protein)
- ANIA_03208 (ferric reductase family protein)

Further genes annotated to more specific terms (6):
- ANIA_01986 (ferroxidase)
- ANIA_02042 (FAD binding domain protein)
- ANIA_03837 (glycoside hydrolase family 32 protein)
- ANIA_06400 (ferric reductase family protein)
- ANIA_07518 (ferredoxin reductase family protein)
- ANIA_07981 (NADPH oxidase family protein)

GO term: oxidoreductase activity, acting on metal ions
Catalysis of an oxidation-reduction in which the oxidation state of metal ion is altered.
Identifier: GO:0016722
Parent terms: is a oxidoreductase activity
Child terms with annotated genes: oxidoreductase activity, acting on metal ions, NAD or NADP as acceptor (11); oxidoreductase activity, acting on metal ions, oxygen as acceptor (1)
